positive regulation of chromosome separation
Mus musculus, Gene Ontology annotations

Any process that activates or increases the frequency, rate or extent of chromosome separation.

Identifier: GO:1905820
Synonyms: up regulation of chromosome separation; up-regulation of chromosome separation; upregulation of chromosome separation
Parent terms: is a positive regulation of cell cycle process; is a regulation of chromosome separation
Regulates: positively regulates chromosome separation
Child terms with annotated genes: positive regulation of mitotic sister chromatid separation (22); positive regulation of meiotic chromosome separation (1)
Aspect: biological process
Evidence codes: IEA electronic annotation; IMP mutant phenotype; ISO sequence orthology; ISS sequence or structural similarity

Genes annotated directly (10):
- Plscr1 (phospholipid scramblase 1): involved in, ISS; ISO
- Ncaph (non-SMC condensin I complex, subunit H): involved in, IMP PMID:21795393
- Smc2 (structural maintenance of chromosomes 2): involved in, IMP PMID:21795393
- Smc4 (structural maintenance of chromosomes 4): involved in, IMP PMID:21795393
- Ncapd3 (non-SMC condensin II complex, subunit D3): involved in, IMP PMID:21795393
- Ncapg2 (non-SMC condensin II complex, subunit G2): involved in, IMP PMID:21795393
- Ncapd2 (non-SMC condensin I complex, subunit D2): involved in, IMP PMID:21795393
- Ncaph2 (non-SMC condensin II complex, subunit H2): involved in, IMP PMID:21795393
- Ncapg (non-SMC condensin I complex, subunit G): involved in, IMP PMID:21795393
- Numa1 (nuclear mitotic apparatus protein 1): involved in, IEA; ISO

Complexes and other annotated entities (2):
- Condensin I complex: involved in, IMP PMID:21795393
- Condensin II complex: involved in, IMP PMID:21795393

Further genes annotated to more specific terms (23):
Anapc11, Cdc23, Nsmce2, Ube2c, Plk1, Cdc20, Mad1l1, Cul3, Cdc16, Ska3, Rb1, Aurkb, Cdca8, Ska1, Usp44, Mapk15, Birc5, Mad2l1bp, Prap1, Cenpe, Anapc5, Incenp, Anapc7
